regulation of response to DNA damage checkpoint signaling
Homo sapiens, Gene Ontology annotations

Any process that modulates the frequency, rate or extent of response to DNA damage checkpoint signaling.

Identifier: GO:1902153
Synonyms: regulation of DNA damage checkpoint effector process; regulation of response to signal involved in DNA damage checkpoint
Parent terms: is a regulation of response to DNA integrity checkpoint signaling
Regulates: regulates response to DNA damage checkpoint signaling
Aspect: biological process
Evidence codes: IMP mutant phenotype

Genes annotated directly (1):
- TIGAR (TP53 induced glycolysis regulatory phosphatase): involved in, IMP PMID:25928429
